Paltusotine
Homo sapiens, Probes & Drugs

Targets (4):
- SSTR4 (somatostatin receptor 4): cellular pActivity 6.0
- SSTR2 (somatostatin receptor 2): agonist; biochemical pActivity 8.55; cellular pActivity 9.6; drug target
- CYP2C19 (cytochrome P450 family 2 subfamily C member 19): biochemical pActivity 5.3
- CYP2C9 (cytochrome P450 family 2 subfamily C member 9): biochemical pActivity 5.1
